Set: 19399471-Table1
Species: Homo sapiens
Database: Enrichr library GeneSigDB
Study: PMID:19399471
Set type: gene signatures transcribed from tables of published papers
Resource: https://pubmed.ncbi.nlm.nih.gov/22110038/

Genes (37):
- AXL (AXL receptor tyrosine kinase)
- PGM1 (phosphoglucomutase 1)
- LRG_23
- AVEN (apoptosis and caspase activation inhibitor)
- DDX50 (DExD-box helicase 50)
- MADCAM1 (mucosal vascular addressin cell adhesion molecule 1)
- TXNIP (thioredoxin interacting protein)
- C12orf43 (chromosome 12 open reading frame 43)
- HSPA14 (heat shock protein family A (Hsp70) member 14)
- BIN1 (bridging integrator 1)
- NIP7 (nucleolar pre-rRNA processing protein NIP7)
- SH2B1 (SH2B adaptor protein 1)
- SCUBE2 (signal peptide, CUB domain and EGF like domain containing 2)
- MOB3B (MOB kinase activator 3B)
- DECR2 (2,4-dienoyl-CoA reductase 2)
- PLA2G2E (phospholipase A2 group IIE)
- CYLC1 (cylicin 1)
- DTX4 (deltex E3 ubiquitin ligase 4)
- WIPF1 (WAS/WASL interacting protein family member 1)
- CCL16 (C-C motif chemokine ligand 16)
- DEDD (death effector domain containing)
- CHRDL1 (chordin like 1)
- NT5E (5'-nucleotidase ecto)
- NLK (nemo like kinase)
- UBE2E3 (ubiquitin conjugating enzyme E2 E3)
- ZNF283 (zinc finger protein 283)
- AGGF1 (angiogenic factor with G-patch and FHA domains 1)
- SLC24A1 (solute carrier family 24 member 1)
- SLC39A7 (solute carrier family 39 member 7)
- MS4A12 (membrane spanning 4-domains A12)
- THBD (thrombomodulin)
- RIOX2 (ribosomal oxygenase 2)
- MRPL16 (mitochondrial ribosomal protein L16)
- GTPBP2 (GTP binding protein 2)
- EFHD2 (EF-hand domain family member D2)
- NF1 (neurofibromin 1)
- RLIG1 (RNA 5'-phosphate and 3'-OH ligase 1)
